X-linked reticulate pigmentary disorder
Saccharomyces cerevisiae S288C, Alliance of Genome Resources disease annotations

A pigmentation disease characterized by early onset of recurrent respiratory infections, failure to thrive resulting from inflammatory gastroenteritis or colitis, and reticular pigmentation abnormalities of the skin in hemizygous males and only pigmentary abnormalities along the lines of Blaschko in heterozygous females that has material basis in mutation in the POLA1 gene on chromosome Xp22.1-p21.3.

Identifier: DOID:0111834
Synonyms: familial cutaneous amyloidosis; Partington disease; PDR; Pigmentary disorder, reticulate, with systemic manifestations, X-linked; reticulate pigmentary disorder with systemic manifestations; X-linked reticulate pigmentary disorder with systemic manifestations
Parent terms: is a X-linked monogenic disease; is a pigmentation disease; is a Familial Amyloidosis; is a Genetic Skin Diseases
Evidence codes: IEA electronic annotation

Associated genes (1):
- POL1 (DNA-directed DNA polymerase alpha catalytic subunit POL1): implicated via orthology, IEA based on POLA1 (Hsa)
